# ME-1

Organism: Homo sapiens
Source: Harmonizome dataset Klijn et al., Nat. Biotechnol., 2015 Cell Line Gene Expression Profiles
Set type: cell line
Association: gene-cell line associations by differential expression of gene across cell lines
Measurement: gene expression by RNA-seq

disease: hybridoma (Cell Line Ontology, CLO_0007654)

High expression (1639):
CFP, CTSW, LYL1, SNORD95, TBC1D10C, PTPRCAP, NOP53, LOC100129484, NRXN2, WASH3P, DNAJC4, CAPN11, PTRHD1, LINC00539, R3HDM4, ORAI1, SNORD104, INKA1, KLF16, THYN1, EML3, EBPL, MPG, RPS25, TAOK3,
PTGDR2, AUP1, STAB1, CDT1, TMEM126A, NFE2, FLJ44635, RAD9A, SGF29, NAA80, NME3, RTN4R, LOC100506679, RPL14, MACROH2A1, RGS19, RNF130, MZT2A, UXT, SNORA8, FAM53A, DOK1, VPS51, TMEM160, EEF1G,
DFFB, GADD45GIP1, SLC25A6, RPL29, ARHGAP9, PIGP, ATG16L2, ZDHHC24, POLR1H, RBFA, H3P6, FBXL19, TAF1D, VPS26B, CNOT7, HAGHL, HHEX, ETV6, FBXL15, SLC66A2, ZNF414, NICOL1, METTL26, ATP5MG, STAT5A,
INO80B, CEP57, MIR1909, IL18BP, TRIR, SNHG6, SMIM26, ICAM3, FARSA, HIGD2A, TMEM121, HDAC10, MATK, CFAP68, BGLAP, SLC45A3, CIAO3, LTC4S, MZT2B, INO80C, NRGN, DNPH1, RNF214, COA4, PLEKHO1,
SNORD50A, RPL18A, SLC29A2, ZNF688, TFAP4, LGALS9, ZNF490, ADA, SH3BGRL3, NEURL2, MYPOP, ATP5MC2, CCDC106, SNORA25, PABPN1, CCDC12, ATP6V0A2, UBALD1, TWF2, BCL2L2-PABPN1, GNA15, LOC100506014, SART1, TGIF2, MAX,
WRNIP1, PTDSS2, SNORA68, PMF1-BGLAP, RPLP2, MYO18A, PRR14, MIR1914, TIPE1, MCRIP2, IMPDH2, CTU1, C12orf76, SUZ12P1, ALG1L2, ANKRD13D, MCMDC2, RPS27A, NME4, PWWP2B, SNHG15, AIP, ARL6IP4, RELT, FAM171A1,
IMP3, CCDC61, UXT-AS1, CTNNBL1, SCARNA17, SNHG8, FAU, SLC39A3, CAMLG, RPS2, PLTP, LENG9, LYRM4, DENND6B, HCST, SERPINB1, REX1BD, SNORD35B, CFAP73, NPIPB4, RASGRP4, RPL23A, ANGPTL6, LAT, LSM7,
TBXAS1, RPL28, REEP4, C19orf38, SCAND1, FAM32A, TMEM91, NUDT18, AGPAT5, WDR89, NKD2, P2RY11, METRN, CATSPERH, PPAN-P2RY11, PLCB2, FAM117A, CD99P1, RNF220, LOC100506844, HINT1, MIR1226, NPIPB11, ZKSCAN4, DDRGK1,
MIR3654, ATP5F1EP2, RPL36, TIGD5, SNORA18, ARMC5, EIF3F, LIMD2, DBP, DLGAP3, GHDC, RPL13A, BANF1, FBRSL1, MPND, FAM174C, SNORA31, EVA1B, TRIM13, ARRDC2, TGFBR3L, NKAPD1, UBOX5-AS1, DIPK1B, SYF2,
SEMA3F-AS1, PSPN, KIF9, SLC25A38, QARS, YBX1, TSEN54, TRAPPC5, EIF4B, NMI, PPAN, ZSWIM3, LRRC70, MACROD1, TMEM102, NAA38, TAPT1-AS1, DDX10, LINC01140, TRABD, DEAF1, ZBTB17, EPB41L4A-AS1, MPL, SNAI3,
SMYD3, SAMD1, OPRL1, UQCRB, GMFG, LOC100507564, GRK2, RPL27A, PCP2, SPATA25, RHOG, LRCH4, LOC643072, MDS2, GSDMD, MGST2, GMPR, ACAT1, VWCE, GFI1, PCIF1, RPL22, MTRNR2L1, MCCD1, NACA4P,
SLC33A2, DDAH2, SYNGR1, RNF138P1, SNRPA, LTK, MAPK12, STK11, RPL23P8, PFDN5, BLOC1S3, C18ORF21, RPS21, RUNX1, DPAGT1, NXT1, EGFL7, ZNF22-AS1, VAMP8, RPL34, CCS, PPP1R35, SNHG3, TRPT1, LOC644794,
HTRA2, TP53RK, RPLP1, R3HCC1, ZMYM6, FBXW9, NDUFS3, ULK3, MRPL11, TAS2R5, SNHG7, METTL5, RPS29, N4BP2L1, HYAL3, CSNK1G2, SARAF, LOC100508329, ACTL10, UBXN1, RPL13AP5, RSL1D1, RAB11B, BUD13, STK32C,
A1BG, CTBP1-AS, SELENOO, RILPL2, RPS28, SNORD34, ANTKMT, RBM14-RBM4, PSTPIP2, DUS3L, ZNF786, SNORA73B, MIR4722, GCDH, YBX3P1, TTLL1, HSD17B11, NPIPA5, TEPSIN, RPS15, C8orf82, ZPR1, YBX3, HESX1, ZNF692,
SNORD35A, PIH1D2, RNASEH2C, PRR5, CERS1, RAD52, ZMYND8, ANKRD49, VPS11, MRPL48, CWC15, UQCRHL, C20orf96, LOC81691, RPS20, TEN1, SNORD38A, MTND2P28, FAM110A, ABRACL, TNFRSF10A-DT, SNHG5, TRIM65, SLC18A2, FES,
ARFGAP1, ZFP36L2, NFRKB, MPIG6B, RBM22, SLC25A28, FAM86HP, TOP1MT, CATSPER1, NFKBIL1, MT-TW, LINC01530, APLN, RPL38, CCDC73, RPL15, GRIK5, PCED1A, RNF138, LOC389906, TP53I13, NAT14, STAC3, SSB, TFPT,
FASTKD1, SPNS1, ATP5MJ, APRG1, RGS14, SNHG11, APOBR, SF3A2, ITGA2B, TEX264, SNORA32, ARAP1, LOC100130856, USE1, TPT1, TGFB1, OST4, EIF3H, ZNF513, PATZ1, INTS9, RBM4, GCNT7, AGAP6, ETS2,
GATA2, MRPL16, CCM2, ING2, ZNF816, RPS7, TAF4, RPS12, TMEM219, MON1A, SNORD58B, GAB3, CTBP1, MT-TN, PKN1, SERPINB6, DOC2A, RUFY1, TBX19, ZNF439, UCN, CDIP1, PNRC2, RRN3P3, MYBPC3,
SNORA3B, RPS24, MIR939, NIFK-AS1, CNOT8, ARRB1, FBRS, RAB40C, MGRN1, PRPF6, METAP1D, FHL3, SNORD32A, GAS5-AS1, CARD9, TSNARE1, HOMER3, ZNF337, ZFAS1, SNORD58C, ARFRP1, MRPL57, FLT3LG, EEF1D, RNF166,
FIZ1, ZNF524, MTRNR2L2, MYLK2, LRFN4, TNFSF12-TNFSF13, TSC22D4, CUEDC2, DYM, SFXN4, LOC148413, STING1, ZNF668, SNORA72, ANKRD16, LOC100288778, KAT8, FRAT1, RELL2, FHIT, SLC75A1, NOPCHAP1, CTDP1, NPIPA1, NDUFAF6,
LOC439994, FAR2, C15orf61, INO80B-WBP1, SRSF8, CDKN1C, RSU1, FAM229A, TRMT1, NADSYN1, UPK3BL1, LSM2, ZNF34, DCAF15, MBLAC2, RNF44, RIN3, SNAP23, DGAT1, COMMD6, SLA2, RPS27, DGKZ, RPL10A, TMA7,
EIF3D, MT-TV, ZGLP1, DDX54, RPL24, SNORA1, STAT5B, SNORD15A, LSMEM2, PI4KAP1, NLK, SREK1IP1, HEATR4, GPSM3, MT-TL1, NDUFC2, CCDC85B, ECT2L, MIR4426, NTHL1, EIF3G, ARMH1, LOC100130987, CAPZB, XKR8,
ROBO3, LOC407835, ADAM1A, SNORA57, LOC648771, LOC100287042, RPL17, ARRB2, TIMM8B, BRICD5, CLNS1A, EIF4EBP3, ETV2, PHB2, RPL32, DLEC1, SWSAP1, ABHD14A, CLK3, HNRNPA1, CCDC62, LPAR5, TLNRD1, RPS9, REXO1,
MRPS26, STAR, NBAS, NSA2, RPL36AL, SCARNA9, DEF6, RPS3, ZNF865, LEPROTL1, ACSS1, RIOX1, CCNY, H2AX, GPX1, NPFF, LOC729088, ACCS, EIF3M, NPIPB3, DALRD3, MIR1229, ATP5F1D, ZNF763, ZNF581,
ZNF93, RNF5P1, TBX6, GIT2, NDUFB11, MYH11, B3GNT2, TNRC18, LUC7L, CDH26, SNU13, SNHG32, NSMAF, AOX2P, YDJC, RNF113A, RPS13, SCARF1, HNRNPA1P10, SLC25A29, SNORA24, CEBPA, LTA4H, ZSWIM1, CPSF4L,
NLRC3, TRAPPC6A, MAN2B1, NDUFC2-KCTD14, HIKESHI, SOX12, B3GALT6, LAMTOR4, RHBDD3, DAGLB, GHRL, EEF1A1, LENG1, SIGIRR, SNORA13, PRR34, PROCA1, PPP3CA-DT, MIR671, FBXL9P, CFAP210, SLC9B2, LOC100508408, FERMT3, ZNF787,
LOC100507656, WDR74, RPIA, SNORD42B, SDHAF1, NUTM2A-AS1, RPL23AP7, IP6K2, MRPL34, OGFR, CCT6A3P, CCDC28B, RPL26, DLX1, ZNF85, CLDN15, SNORD60, PI4KAP2, LCT, SNORA21, KIF9-AS1, UBA52, IER2, ASMTL-AS1, ZNF428,
EMID1, MT-TK, GDF11, PDE6G, IRF2BP1, ELP6, WASH2P, FP6628, GP6, WHAMMP1, RPS8, MAPK11, CDKN2AIP, NME9, STAG3L2, FGFBP3, MANF, RNF122, MIR564, NPIPB5, RPS23, CARD8, RPL18, MPP1, SNORD6,
NOP14-AS1, CHEK2, LOC400590, WASH7P, MINPP1, FBXW4P1, LOC90834, TNFSF13, MRPL1, MTRNR2L8, ICAM5, TPSG1, NPM3, PHF11, MRPS34, MIR637, PTEN, TNFRSF1A, GNRH1, PROSER2-AS1, ARHGEF6, KCNQ4, SIPA1, RPUSD3, SCARNA13,
IKBKB, BLOC1S4, MANBA, LY6G5C, ACAP1, ANAPC15, AKAP8L, PET100, RPS19, VPS37A, MT-TA, COQ8A, EIF3E, SHISAL2B, TNK2, SCAMP1-AS1, PLCH1, RAB37, ZNF766, KDM8, POLR3GL, C1orf174, MRPS18C, SNHG12, ROMO1,
PPIG, POLR1D, TALDO1, USP4, ZNF792, MTA1, NDUFAF8, SNRPF, RPUSD4, SNORD18C, SH3BGRL, CRYGS, EIF1B, POLR2J2, DENND3, PPP1R14B, RPL31, ZNF785, TRIM35, NIFK, GCAT, NELFA, ERICH1, LAMTOR1, IGHMBP2,
RBM6, GALNT1, PAN3, RPL5, IRF5, EIF2D, LRRC34, TNFSF13B, RPL19P12, NDUFAF2, KCNJ5-AS1, NAIP, WDR83OS, PSMA3-AS1, ARFGAP2, METTL8, GTF3C6, NKAPP1, OXLD1, LOC100506606, CRBN, ESAM, SPSB3, PHKA2-AS1, ZNF69,
PHOX2A, PCMTD1, MPST, RPL30, SLC25A19, LOC642361, RPL7, MRTFA, BRMS1, LOC283588, AMHR2, RPL17-C18orf32, COMMD7, JUND, LINC01023, C1orf162, MRPL23, U2AF1, SNORA33, SNX5, SNORD54, PTPN7, SNORD5, CHKA, TSPO,
MT-TG, SCN1B, TMEM39B, KTN1-AS1, TCIRG1, GTF3A, ZNF467, CHMP6, APEX1, MYB, CNST, GRAMD1A, GDF1, XRRA1, MT-TF, BORCS6, WDSUB1, EIF4EBP1, SNHG9, PACC1, ACYP2, MAPK8IP3, MICOS13, RAB4B, IFTAP,
ARHGAP4, TMC8, PTPRA, MAPKAPK5-AS1, NPR3, RNPS1, RNF5, FCHSD2, ZNF321P, PUS3, TMEM216, LOC100507412, SCARNA2, CCNB1IP1, SRRM5, ZNF202, BIK, ZNF296, YJU2B, PEX16, EIF3L, FBXL6, CPSF3, SDHD, FCER1G,
HSD17B4, OSTC, COPE, ZNF579, SHANK3, ALKBH4, GTPBP6, CPT1A, LYSMD2, ANKRD13B, TIMM13, RPL37, ADAT2, SNORA27, TXNL1, CD302, HINFP, LDB1, MYO1G, RASSF1, MRPL52, GPN3, IL17D, TRPM2, RP9,
MORC2-AS1, LOC100506538, GRIN3B, SNRPD1, TMEM200B, PRR34-AS1, CASS4, NACA2, PPIH, PTGR3, PPIP5K2, SLC43A1, MGC16275, CSNK2B, ZSCAN2, LINC00997, SNORD4A, YPEL3, QTGAL, RPL19, PCLAF, PRR13, COMT, NDUFA11, LOC93622,
PABPC3, PAM16, SNORD73A, ACSM3, MTLN, RITA1, KCNE2, AAR2, UBA7, EIF1B-AS1, PDCD4-AS1, RCE1, ERGIC3, MRPL18, SAFB2, MACO1, ZNF44, OGFOD2, RPLP0, STX10, FBL, SHARPIN, KLHDC1, UBE2I, ZCCHC3,
DELE1, VPS28, TIMM29, BLMH, RTRAF, ZNF706, CNNM3-DT, LINC00339, LOC100134368, SATB1, MAPKAPK3, TRIM24, SSBP4, MYO1F, CATSPER2, TMEM42, ZFTRAF1, GAS5, RALY, OSGEP, RNF181, TSR3, ZNF574, GAMT, MIR1304,
MLLT10, SLC7A5P1, ASTE1, FAM78A, SNORA9, UQCRBP1, RNASEH2B, ZNF580, ZNF816-ZNF321P, RILP, LRRC37B, RPS15AP10, NDUFA2, NFKBID, MFNG, RNF125, LOC441124, SLC22A20P, TRIM46, IFFO1, GNAI2, TESMIN, SNORD50B, CXXC1, WAS,
PNPLA2, FAH, TFAP2E, CLHC1, ABRAXAS1, PPP1R27, THAP12, MT-TR, NDUFV1, PPP2R2D, CCDC88B, SNORD14A, MIR611, RPS6KB2, ZNF177, GPX4, EXOSC1, GRK6, N4BP2L2-IT2, RPS3A, ITGB2, ZNF747, ATP6AP1L, ARID5A, RAB24,
ACAD8, LYN, RPL13, HS6ST1, LSM14B, LOC100505771, ZBTB48, SETMAR, DEPTOR, YIF1A, ZNF22, ZNF195, FUT4, SPHAR, TUBA8, MRPL4, MGC15705, PSMG1, TMEM259, CRLS1, TVP23A, KLRG1, NDUFA3, SYNGAP1, TMEM126B,
PNRC1, MED30, NLRC4, SRSF9, THAP3, CCDC174, OCEL1, UBXN6, EEF1AKMT3, EXOSC7, MT-TM, WDR83, FYRD1, FDXACB1, GIT1, TNK2-AS1, PMF1, SNORD42A, COX18, CCDC81, CFD, ZMYND12, CCDC112, POLR2J3, ZBTB44,
RAP1A, FAM184B, PILRA, ZNF408, ZNF385C, SDR39U1, KANK3, SNORD87, C1orf54, MIR4746, SPCS2P4, DUT, ABCC4, SNORA70, RPL11, ATP6V0B, AKAP17A, LINC00852, LOC100506753, SNRPD2, ATP8B5P, SSR4, TBKBP1, PRSS36, MIR4691,
SEMA4A, CISH, COX6B1, SRSF6, DGUOK, ISY1, CDC14A, FAM76B, VN1R1, RPL6, C1QTNF3, INTS6-AS1, WDR18, PTPN6, RPS6, RSPO1, LOC644936, DPP3, DLEU1, PLAGL1, TZMP1, LOC143188, PRR7, KMT5A, SNHG17,
LOC100131655, MIR4461, SOX4, TEN1-CDK3, MIR943, TFDP2, FAM216A, TOMM20L, DAD1, LOC155060, ZNF696, MLST8, FGD5, PHKG1, MRM1, SLC35F2, DCXR, LRRC56, DDT, SRP54-AS1, CIAO2A, SOS1-IT1, LOC643387, UQCRH, SLC25A37,
TXNL4A, PDE7A, DDTL, CNPY2, SMIM3, PRR22, MRPL54, GMPR2, SNORD19B, PMS2P5, SNORD102, SIGLEC10, ARHGDIB, ZDHHC8, ZNF70, MRPL21, PSMG2, GATD3, FAM89B, SNRNP35, DCLRE1C, RPAP2, CCDC71, ZNF517, MRPL45,
PPP1CA, SYTL1, IRF2BP2, SERP1, CDC42, SNORD15B, TMEM179B, STK26, TMEM218, LOC100505716, ZNF174, PUS1, SNORD100, C11ORF48, SCCPDH, AGER, TMCO6, TVP23C, TMEM101, NT5C, ZNF575, UBE2E1, LOC100133331, FNBP4, MIR4761,
SHFL, SENP8, NDUFS8, PAFAH1B2, RRS1, MGC27345, FBXO46, PDIA5, RNA28S5, LINC01000, SOWAHD, ZNF784, SULT1A3, C4orf46, LSMEM1, ANGPT2, UFC1, GMIP, PARVB, GPR146, CDK2AP1, LIPT1, APBA3, MTIF3, TRIM52-AS1,
TMCC1-DT, PLCXD1, ZNF100, DPP7, CORO7, INTS15, NUBP2, CSK, ASH2L, C2orf76, MT-TC, PSMG4, SAP25, MGC16142, JAK3, RAG2, NMRAL1, ITPA, COX7A1, MAPRE2, SF3B2, NCKAP1L, ARL15, TMOD4, NOXRED1,
LMO4, ZNF830, LRP5L, POPDC2, SNORD33, CD4, ORAI3, RFLNB, SNORD56, DCAF17, ZNF700, RAB4A, PPP1R9B, RASSF2, GLMN, CUTC, MT-TY, ZSCAN5B, CD160, PPP2R3B, TMEM164, SERPINE3, PEX14, PHF1, TMEM161A,
KDSR, FUZ, MMEL1, VMA22, DZANK1, LOC100506321, SLC4A5, CHCHD1, SS18L2, FAM193B, SPCS2, BAIAP2-DT, DOK3, ITGAL, SNORD57, PNLDC1, LAMB2P1, AP5S1, LPCAT4, UBE2MP1, ASPNAT, ZNF566, SMIM30, ZNF564, PCAT6,
HDAC8, TTC7B, SYCP3, MT-TH, CDC34, ZNF137P, ZBED3-AS1, PHKG2, CORO7-PAM16, MED19, ERCC5, TMEM69, RFXANK, RAB11FIP3, ZNF277, BAG1, ZNF182, ATP6V1E2, RFX1, DNAH11, CARD8-AS1, CUTA, LTB, SPDYA, SLC12A5,
LYRM7, SMG1P5, MOB2, FRG1, CCDC13, MIR1244-2, ACE, PTDSS1, ATF4, MT-CO1, RAC2, KRTCAP2, LOC100128908, SLC25A30, HACD1, KCNIP2-AS1, PDCD2, LIAS, RGS10, ZNF362, SNORD14B, MAP4K2, FTH1P3, TAF4B, PAAF1,
DMAP1, CIRBP, LINC00921, TSPAN4, RPUSD1, LRTOMT, USP50, MIF, SAPCD1, GUSBP11, FKBP2, SLC39A4, SIL1, C2orf42, SUGT1P3, SCRN2, MIF-AS1, ZNF74, TMEM258, LRFN1, ZBTB8A, ZNF394, COX7C, GLI4, TAS2R20,
MAP2K5, SRRT, EML2-AS1, LETMD1, SNORA73A, CPNE1, ZNF768, SAMD14, MDP1, IQCH-AS1, CHCHD10, ING4, C2CD2L, MTF2, AKR1A1, PITPNM2, CITED2, STXBP2, LOC643770, MKKS, RPL35A, PRORSD1P, OCIAD1, PYCR2, NIT2,
RPS14, TAF6L, UBL5, C16orf86, RPS19BP1, INPPL1, LAT2, PTK2B, DYNLRB1, HDDC3, MATN1-AS1, RNASEK-C17orf49, SMARCA2, RBM4B, AURKC, H4C3, CFAP119, MIR573, TEC, EHMT2, DCPS, NUDT2, ST3GAL4, BSX, ABHD1,
OAF, GNPTG, USP15, NDUFV3, SLC24A1, CREG1, FASTKD5, CGREF1, EIF2B4, DDN, OARD1, BZW2, NUDT13, C19orf25, ZSCAN9, TRAF3IP2-AS1, PLXND1, MAGOH, MRPS15, RPL4, HOMER2, COPS5, EIF1AD, GABPB1, H2AC20,
PPP1R12C, ZNF771, TIMM21, PMS2P2, ERP29, SOCS1, SLC25A42, KCNAB2, GNG5, PBX2, MAF1, MIR3682, PIM3, RPL23, ATG4C, NOD1, EIF3J-DT, GPANK1, HPCAL1, NPIPA2, H3-3A, APOBEC2, HPDL, GATAD2A, TBR1,
RWDD4, PPM1N, UNC13D, KCNK6, COX7A2L, AGAP2, SPATC1L, C22orf15, PSME1, MED26, LINC00999, NHLRC4, KAT14, LOC100128416, KIAA1143, OVOL3, UQCR11, UVRAG, BBC3, TBC1D22A, ZBTB49, NAT9, SCOC-AS1, FAM151A, UCP3,
NENF, SEC11A, POLD4, WASF1, LOC100506746, ZBTB40, BOP1, BTF3, JTB, MSS51, ZNF888, SHLD1, SEPT5-GP1BB, IQGAP2, BIVM-ERCC5, UQCC3, TMEM25, H1-4, MPLKIP, PTPMT1, XAB2, TMEM230, LAPTM5, TNFAIP8L2-SCNM1, LOC100507462,
APOL4, DGLUCY, GAR1, TMEM150A, SNORD83B, ZNF407-AS1, ATXN7L1, ZNF707, SNORA71E, DHRS4L1, PRG4, SNORD139, ZNF639, SNORA75, TNFRSF14, TMSB4X, RPL9, FLVCR2, LOC100507250, ZNF837, INTS13, FAM86B3P, LMBR1L, SNORD48, C11orf16,
GJC2, ANP32AP1, PABPC1, LAGE3, ZNF708, CLASRP, TBCA, EMILIN1, LOC100335030, CCNI, MRI1, SMG1P2, CATSPER3, RABAC1, HSF1, LINC00310, CCDC175, ATP5F1E, ASF1A, RRP8, DYRK1A, ZNF430, NR1H3, KRI1, PANK2,
FLJ21408, MIR4750, INTS4, UPB1, NPIPA3, IVD, SNORA59A, PQBP1, MRFAP1L1, IFT46, INAFM2, C11orf71, SAP18, BRD1, RPS16, GDPD1, DCTN6, CCDC78, C12orf57, DNTTIP1, SNUPN, NCBP2AS2, CACNA1C, ATF6B, DHRS4L2,
ARHGAP45, ARL2, SLC15A2, TSHZ1, ROM1, MBLAC1, ZNF559-ZNF177, MTMR7, ITPKA, LOC100506473, ZFTA, FKBP8, ATXN7L2, PROX2, IGFLR1, CHKB, FNTA, MUSTN1, SNORD23, AMPD3, ALG3, CENATAC, MPHOSPH10, ZNF563, B3GAT2,
TENT5A, THAP8, PDCD7, TLK1, HLA-E, SMDT1, CASP4, PACS1, MTM1, ALS2, BAHD1, LRRC46, PARP10, TMEM223
